organelle
Bos taurus, Gene Ontology annotations

Organized structure of distinctive morphology and function. Includes the nucleus, mitochondria, plastids, vacuoles, vesicles, ribosomes and the cytoskeleton, and prokaryotic structures such as anammoxosomes and pirellulosomes. Excludes the plasma membrane.

Identifier: GO:0043226
Parent terms: is a cellular anatomical structure
Child terms with annotated genes: organellar ribosome (82); membrane-bounded organelle (10192); membraneless organelle (4139); intracellular organelle (11062); extracellular organelle (65); organelle lumen (3072); organelle membrane contact site (34); kinocilium (9); postsynaptic specialization (222)
Aspect: cellular component
Further genes annotated only to more specific terms: 11297
Evidence codes: IEA electronic annotation

Genes annotated directly (1):
- MARCKS (myristoylated alanine rich protein kinase C substrate): is active in, IEA

Genes annotated directly: located in, IEA (41):
- ANK3 (ankyrin 3)
- BSN (bassoon presynaptic cytomatrix protein)
- CACNG2 (calcium voltage-gated channel auxiliary subunit gamma 2)
- CACNG3 (calcium voltage-gated channel auxiliary subunit gamma 3)
- CAMK2A (calcium/calmodulin dependent protein kinase II alpha)
- CAMK2B (calcium/calmodulin dependent protein kinase II beta)
- CAMK2D (calcium/calmodulin dependent protein kinase II delta)
- CAMK2G (calcium/calmodulin dependent protein kinase II gamma)
- CTNND2 (catenin delta 2)
- CYLD (CYLD lysine 63 deubiquitinase)
- DAPK1 (death associated protein kinase 1)
- DCDC2B (doublecortin domain containing 2B)
- DCDC2C (doublecortin domain containing 2C)
- DGCR8 (DGCR8 microprocessor complex subunit)
- DLG4 (discs large MAGUK scaffold protein 4)
- DRC8 (dynein regulatory complex subunit 8)
- DROSHA (drosha ribonuclease III)
- ELANE (elastase, neutrophil expressed)
- ERBB4 (erb-b2 receptor tyrosine kinase 4)
- FBXO45 (F-box protein 45)
- GRIN2C (glutamate ionotropic receptor NMDA type subunit 2C)
- GRIN3A (glutamate ionotropic receptor NMDA type subunit 3A)
- HNRNPR (heterogeneous nuclear ribonucleoprotein R)
- HSPA4 (heat shock protein family A (Hsp70) member 4)
- INPP4A (inositol polyphosphate-4-phosphatase type I A)
- LRP1 (LDL receptor related protein 1)
- NGFR (nerve growth factor receptor)
- OSBPL3 (oxysterol binding protein like 3)
- OSBPL5 (oxysterol binding protein like 5)
- OSBPL6 (oxysterol binding protein like 6)
- OSBPL7 (oxysterol binding protein like 7)
- OSBPL8 (oxysterol binding protein like 8)
- PALS2 (protein associated with LIN7 2, MAGUK p55 family member)
- PCLO (piccolo presynaptic cytomatrix protein)
- PITPNC1 (phosphatidylinositol transfer protein cytoplasmic 1)
- PKP4 (plakophilin 4)
- PRTN3 (proteinase 3)
- RPS6KC1 (ribosomal protein S6 kinase C1)
- SYNCRIP (synaptotagmin binding cytoplasmic RNA interacting protein)
- SYNPO (synaptopodin)
- SYNPO2L (synaptopodin 2 like)
